# peritubular fibroblasts of outer medulla

Organism: Mus musculus
Source: Alliance of Genome Resources curated wild-type expression
Aspect: anatomical structure

Genes expressed here (4):
- Cfh (complement component factor h): (TS28, RNA in situ)
- Dcn (decorin): (TS28, RNA in situ)
- Mgp (matrix Gla protein): (TS28, RNA in situ)
- Prokr1 (prokineticin receptor 1): (TS28, RNA in situ)

Identifier: EMAPA:31428
Parent terms: part of outer medullary fibroblast
